Organism: Homo sapiens
Source: ChEA3 tissue library, upper GI
Content: genes co-expressed with the factor in samples of this tissue

Co-expressed genes (300):
ANKRD31, RPL12P1, HMGB1P24, NUCB2, OR8B1P, SMIM45, FFAR1, RP11-446P9.1, RP11-438N5.4, NOP56P3, MN1, RP11-602M11.4, RHOT1P1, SERPINB10, RP4-592A1.2, PLIN1, SNX18P23, TMA7, XXBAC-BPG118E17.10, FTH1P2, RP11-689E3.2, SUMO2P1, RP11-317F20.2, CWC25, CAPNS1P1,
PARP4P2, CRIPTOP5, MTCO3P29, RPL13AP3, RP11-380I10.2, AC005077.8, AC066692.3, RP11-57C13.5, RP11-1281K21.3, RP11-566K19.8, HESX1, KYAT1, PKN2, BBS12, MTCO1P1, HSD17B14, RP11-144O23.22, SNX18P4, EIF4HP1, IL18, ARL4AP1, POLR3DP1, NBPF14, RP11-378J18.10, UBA52P8,
ANKRD20A11P, RP3-399J4.2, HNRNPA3P9, ADAMTSL1, HELLS, BAZ2B, RPL30P4, RP11-667K14.8, RP11-50D9.4, CYP4Z2P, RPL30P12, SMARCA2, EIF4E2P1, CCDC15, CRIPTOP6, OR8D2, RP11-397J20.1, DIP2A, PYHIN1, OR7E29P, AL132640.1, RPS27P27, RPL7L1P12, FCF1P1, AMOT,
LPAR6, RP11-756P10.3, VN1R21P, RP11-256K7.1, RP11-56B16.1, BNIP3P40, GID4, VCAM1, PGM5P2, THAP12P7, RHOT1P2, COLEC12, RP11-117N2.2, NBPF19, DCAF4L2, NDUFB4P10, VPS36, AC136612.1, NEBL, MS4A15, COL21A1, RPSAP54, ZWILCH, YRDCP1, SUMO2P6,
ANKRD12, AP4B1, PHF24, RP4-613B23.5, SPON2, RP11-107K17.2, GINM1, TERF1, FGFR1, NANOGNBP3, SCEL, RP11-393I2.2, NPAS3, RPL12P2, FDPSP8, SNX24, HIGD1AP16, ABI3BP, RP11-72B4.2, BTF3, CHSY1, CCNC, MACO1, ENO1P3, POGZ,
PSMG1, AC073551.1, FASTKD1, HMGB3P9, WAPL, RP11-792A8.1, BBOX1, SAMD9, RPL7P50, RP11-151H2.3, CD81, CALCOCO2, GGH, PRL, CAST, HSD17B7, FMNL3, TPT1P6, IGFN1, RP11-635N19.2, KCNN3, RP11-231P20.2, AC097523.1, OR7E46P, KRT19P1,
SLK, FLG, ST13P15, IGKV1OR2-1, INSYN2A, RLF, DNMT1, DACH2, IPMK, PKD2L2, WDR74, XKR7, KRT12, CRISP3, AC068533.7, NHS, ZNF554, OR5K2, NCKAP5, MTRFR, RP11-375N9.2, GBP6, LILRA2, LRRC17, TMEM151B,
POLQ, NCF1, TUT7, SDHCP2, RP11-616M17.1, RPS4XP2, BNIP3P39, GPS2, ZCCHC4, DSC2, RP11-844P9.2, OR52B5P, FBXL9P, ZBP1, RP11-3K24.1, MRPS18C, SERBP1P5, RND3, UGT1A10, OR5P4P, HOXA3, CTD-2017C7.3, FDX1P2, CCNE2, ABCB7,
LRRC37A4P, CDK14, RERG, RSL24D1P3, TBK1, TSPAN19, UBXN2A, RP11-603K19.1, KATNA1, RPL34P26, PALS1, TCP11, UBN2, IGDCC4, RP11-465B22.3, EEF1B2P7, RP13-104F24.1, LUC7L3, AC097721.1, RPL22, SNCAIP, ANKRD20A9P, RP11-545E8.1, FAM135A, PLAG1,
NOP56P2, FOLH1B, RPL10P3, PBDC1, ARGFX, F2R, APPL1, MTRNR2L12, TAX1BP1, TMEM220, GVINP1, FAM186A, APH1B, RPL34P6, HYCC1, NPM3, RPS7P15, DDX1, RADX, CLIP1, MTX3, NDUFAF5, WDR41, RP11-195B21.3, YWHAQP5,
PLD1, RP11-284B18.3, DSG1, NUP62CL, HMGCLL1, BACE1, RP3-509I19.1, RP1-223H12.5, ZDHHC6, EIF5B, KNOP1, CD248, ANKMY2, ALG8, KRT10-AS1, ZFX, AMY2A, IL1RAPL1, SPATS2, RPL7P7, CYB561D2, TMEM150C, TMOD3, NAF1, CDH11,
GS1-115G20.2, ANTXR1, EXD1, CEP164P1, RPS2P1, AC113404.1, RAB22A, PRPF18, LEO1, CRBN, RP11-14N4.1, KCNH5, PAIP2B, RDX, TBP, OR7E62P, SNX18P13, CDK17, HNRNPCP6, RAB11A, GTF3A, POLD3, RBMS1P1, FARS2, CXCR2

Transcription factor: EEA1 (early endosome antigen 1)
